Organism: Homo sapiens
Source: miEAA, miRPathDB GO Cellular component mature

microRNAs (2):
hsa-miR-193b-3p, hsa-miR-4743-5p

microRNA set: U4/U6 x U5 tri-snRNP complex
